Organism: Homo sapiens
Source: Harmonizome dataset COSMIC Cell Line Gene Mutation Profiles
Set type: cell line
Association: gene-cell line associations by mutation of gene in cell line
Measurement: gene mutation by data aggregation

Genes (800):
MAN1C1, OR13G1, USP42, CNTN3, EPB41L5, DOCK1, BAHCC1, FAM120B, SYNJ2BP, CNTNAP5, MASP2, CENPF, CUBN, ELN, FEZF2, OR1S1, ARHGEF6, ESYT2, PPRC1, TAS2R31, DNAJC1, DACH1, POLE, FHIP1B, USP13,
ATP7A, SYT16, FRMPD4, RWDD2A, XIRP2, NLRP9, SENP7, MROH1, ATP10B, TRPA1, MADD, NBEAL2, LETM2, CTNNA2, FANCI, OR4M2, DAAM2, DSCAML1, APH1A, CUL4A, ROBO2, DNAH7, DYNC2H1, DMBX1, MAP3K19,
UPRT, TPSG1, RAPGEF6, PCDH11Y, NTRK1, ANO3, PKHD1L1, CSRNP1, ADGRB2, DNAJB14, GPR22, HEY2, ACVR1, RASSF3, ARHGEF33, EPHX4, SAFB, PDZD8, FUBP3, KIF3C, ZBTB21, GUK1, COL4A2, ADAMTS12, CRIPAK,
TRMT1L, TBX15, CLCN1, PSMC3IP, IL23R, KIF14, FAM47C, PCDHA7, COL9A2, SMYD4, PTPRD, SPATA31D4, ZDHHC19, ZC3H8, GLIPR1L1, PTPRN, NSG1, CALHM3, AHNAK2, ZBTB35, CASQ2, SLC17A9, LRRC7, RANBP2, BSN,
NUP93, TDRD10, VGLL3, TRIM17, PRMT8, HEATR5A, OXNAD1, TMEM38B, SNX25, OR2T2, ADAMTS13, OR52N1, ZNF592, OR5K2, CDC42BPA, OR9G1, CRHR2, WDR90, PPP1R15A, KRTAP10-7, ZNF625, NLGN1, CUL9, SGK3, GPR31,
EFNA5, PLXNB2, DNM3, NEB, FRAS1, SERPINB3, NLRP11, MANBA, CDH23, LRRC37A, FAAH2, CSH2, SLC25A44, NLRC5, KRT36, SH3BP4, ERBB2, BMP2K, PCDHB14, GSE1, FLNB, NPY1R, STK31, APLP1, GIPC3,
SPOPL, OR2L2, PROM1, GREM2, BLTP1, LUZP2, GM2A, ANKRD45, IGF2BP2, DNAH2, PARP4, DOCK9, MMRN1, DNAJC11, NACAD, SYNJ2, UPK3B, SLC4A7, HGFAC, HMGB1, ELP3, RNF40, SPTA1, ISOC1, STAT5B,
SNED1, CKAP4, LRRC66, ZBBX, VCPKMT, PSKH2, STAG3L4, PDZD2, TEK, ACACB, ABCB1, DMXL1, ZNF729, ANPEP, KIF9, TGDS, CEP170, RHPN2, CDH2, ATG16L1, CSMD3, SLFN12L, COL11A1, FBRS, IQGAP2,
CHRM2, DDX24, NOL4, LRP12, OSGIN2, GRIA2, ATAD2, OR4A16, VKORC1L1, FBN3, NFKBIZ, SLC13A4, SERINC2, ENOX1, UNC79, COL4A1, ANKEF1, EFTUD2, TBC1D30, GPAA1, FAM47A, NUP188, ZNF264, GPC6, CDH3,
FAM227A, NSD3, SLC6A6, GARIN4, ARMCX4, THSD4, KIAA1217, ENPP3, RALGAPB, SCN10A, OR2J2, CACNA1B, PAGE3, WNT9A, TFEC, PRLH, EEPD1, KRTAP16-1, HDAC9, ITIH1, PNLIPRP3, ZNF157, TCAP, ARAP2, GSTM5,
TNN, P2RX4, ZYG11A, BIRC6, MPP4, DNAH14, ARPC1A, CARD11, CFAP46, KIF26B, KCTD3, KIF5A, OR4A15, KRT31, VWDE, SNX15, PLPP5, CYP11B2, TTC28, MKI67, CCNDBP1, MGAM, SCN9A, LRRC19, KRT37,
ZNF585B, MAGEC1, NFKB2, COL6A3, P2RX3, RGS9, COL6A2, ST8SIA6, OR2J1, VCL, ALDH18A1, PASK, ROBO4, TNS1, IL17RE, DCAF4L2, GABRR1, OR4C6, NUAK2, ANGPT2, MAPKAPK5, EIF2B5, RAPGEF5, MEIS1, HAPLN3,
ADARB1, LRP2, LRP1, CARD6, ZNF367, MAST4, VCPIP1, MYO7B, SPDL1, TTN, C7, TRMT44, PPIP5K2, CD1C, GUCY2C, OR10A5, GALNT5, KCNA2, METTL13, HECW2, HECW1, ABHD12B, MLC1, USP25, ACKR1,
CITED2, OPHN1, ZNF284, CHCHD7, INPP5F, CFH, ATOH7, TGM4, APOL5, SH3PXD2B, LCK, OBSCN, UNC80, SYN3, UFL1, SLC22A12, SPECC1, MPO, ARK2C, HSPG2, DHX38, LYPD3, PPM1E, FAHD2A, STK11IP,
APOB, PSEN2, FRG1, CDH4, OR10Z1, HOXD12, SERP1, PCDHGA6, STYXL2, B2M, LAMP3, SLC9D1, DNAI7, MSX2, TNPO2, PARP3, CEP128, MTNR1A, SYCP1, DCDC1, ZSCAN5A, SACS, ILDR2, ZNF579, HLA-DMB,
CDCA7L, OR56A1, WDR3, DCAF1, SPATA31D1, MYH3, CNOT1, ABCA6, EPB41L4A, EFL1, DOK6, GUCY1A2, CCDC136, TMEM175, ABCB11, SIK2, CEP120, FGFBP2, PADI4, MTREX, SLC9A4, IFI44, ATP11C, COG2, SLCO4C1,
DNAH17, WRAP73, RELCH, NPSR1, TP53, UMODL1, TPTE, OPCML, METTL18, FBXL18, ESRRB, FAM114A1, PTPRO, CYP4F8, KMT2E, ABCA13, SLC34A1, GRIK3, FMN2, SRFBP1, SACK1F, ZNF724, SLC11A1, NEK4, ABCC6,
SEC61A1, TXNL4B, SLC2A14, CHST3, HFM1, FANCM, KCNH3, SLC6A20, ZSCAN20, ARSK, EPAS1, ADRA2B, GNGT2, LMAN1L, OPRL1, CA4, TLL2, EVPL, NRCAM, ACD, FBXO43, LRRK1, CAMK2B, SHANK3, OR52R1,
NLRP10, ANAPC2, IQUB, DSPP, TMEM183A, MOB3C, KIAA0930, TRPM8, OSBPL3, ISLR2, ZKSCAN2, WDR54, DLGAP2, ANKRD30BL, CHRM5, PSMF1, RP1L1, KCNQ1, VAV3, OCM, KCNG1, MYH6, ASXL3, AFF2, PHLDB1,
TIGD2, KCMF1, TRANK1, RARS1, ZFHX4, PEAK1, NDST4, ATP2B2, DCAF6, DNAJA1P5, NGEF, OR5F1, FLNC, MYOM1, PRR23C, KIAA1210, DNAH6, TMPRSS6, SON, CROT, UBE2E1, ENPP2, INTS6L, RERG, NELL2,
ERVFRD-1, PWP1, IQCF3, FAM133A, ZNF768, TAF2, DDX10, KIF3A, ZNF510, KRAS, ADAMTSL3, EHD3, PCDHGB2, RBM10, EHMT1, GREB1, NFXL1, CCDC80, COG5, HAO1, RGS12, GLCCI1, OR4A47, LAYN, TRIM49,
KRTAP27-1, ADRA2C, INTS4, TBPL2, GALNT13, SLC17A2, ZNF234, TAS2R1, ENGASE, MIA3, NOTCH2, CHST8, BMP3, EPC1, NRG3, PTPN9, MFF, PRP4K, REG1B, GRM8, RIMS2, FREM3, RHOT1, NES, CNST,
FCRL5, KCNH2, INSYN2A, PEAR1, CRYAB, OPRM1, OR2T27, RASSF4, SAR1A, LDLRAD3, PALD1, CDC42EP3, COL4A6, APOA4, CAMK4, CLVS1, ZNF516, RUNX3, CSNK2A2, EID2B, GOLGA3, PRDM15, H2BC26, SYK, MLXIP,
FRMD4B, OSBPL6, RANGAP1, BPIFB2, INSIG1, CHD5, LCT, ACTR1B, MYH8, LDB2, ZNF536, OR52E2, MKKS, SCN11A, ZC3H12B, PPP1R9A, PTPRK, KLHL40, ARID1B, SCARA5, FBLN7, PCDH17, NSUN6, GBE1, SLC4A10,
CMTR2, RBMXL3, PER1, RBMXL2, EGFR, ZNF732, STK16, CRTAC1, F13A1, ABRA, BTBD7, LRP1B, ALMS1, ASIC5, USO1, PPM1G, SYNE3, PHF21B, KIRREL2, NECTIN1, KIF22, ATF1, MOSPD2, NR5A2, GUF1,
TMEM177, KRTAP4-12, OR2D3, TMF1, PLCE1, REV1, PATE1, MRC2, HAS1, ASB16, TANGO2, SLC6A9, TAF15, CCNJ, ST6GALNAC3, HSD3B2, PCLO, ZACN, PREX2, TOMM22, MTUS2, CSTF2T, ATN1, ACOT11, HELZ2,
ZRANB1, ROBO1, GYPA, MMP1, PLEC, HYDIN, ZP2, PRDM9, MUC4, USP34, PRR16, TMEM131, CDH10, KIAA0232, TRAF1, MGA, F13B, ECPAS, CDH9, PLA2R1, CELSR2, ERBB4, ADGRV1, ITLN1, SVEP1,
CRY1, CNTN4, GALNT2, GLP1R, GJA5, STRA6, TET3, PCDHB11, GPR32, SLC25A35, MTMR4, ALDH1L1, TUFT1, PCK1, TUBB2B, SLC12A5, PLA2G12B, MOCS1, FSCB, IARS2, MKRN2, CACNA1S, ANKRD36, AXL, PTPRZ1,
NFKB1, FBLN2, DUSP1, FAM174A, MINDY4, NTM, OR5AP2, DCP1A, RGS7, CDKL5, DDX60L, DIP2A, KIAA0319L, SYNE1, DLG5, ACOX1, PDE4D, KCNJ1, SERPINB4, A2ML1, MYH7, GPX5, HAPLN4, CPN1, RSF1,
PRKCZ, HSPB3, ZNF2, MYO18B, MAP4, FMO1, ITGB8, CC2D2B, AGXT, ADARB2, FLACC1, RPGRIP1, ERICH6B, BTN1A1, ATXN2L, USH2A, CFAP70, IRS4, TRIM50, POTEH, KLHL23, FSTL5, IKBKB, BPTF, GLYAT,
THOC5, HCK, KRTAP10-6, MRPL30, RAB44, FAT4, PDCD11, PHACTR1, DST, RIMBP2, FERD3L, SAMD12, GRIN3A, CHAF1B, KERA, ZNF648, ULK4, CNOT6L, ITGA9, SEMG1, MAPK15, LRP6, SLC43A3, MMP27, NMRAL1,
LTV1, GRK7, TRIM10, CLDN22, JMJD1C, ACSM5, ARHGAP32, ZNF777, ZNF609, ANKS1A, RPA3, GRIN1, RECQL5, SLIT3, PDGFRB, KIF21B, HMGA2, NPR3, WDR59, CDH6, ESPN, HCLS1, PDE4DIP, XYLT2, CISH

Gene set: NCI-H2291
disease: adenocarcinoma; non-small cell lung cancer (lung primary) (Cell Line Ontology, CLO_0008070)
